# TERF1 (telomeric repeat binding factor 1)

Organism: Homo sapiens
Source: ChEA3 tissue library, breast
Content: genes co-expressed with the factor in samples of this tissue

Co-expressed genes (300):
ELOC, PEX2, LACTB2, ZNF326, TAF2, ZC2HC1A, TMEM67, MTBP, ZNF704, MRPS28, PHACTR4, UTP23, PSIP1, SLC25A33, MAP3K13, SUGT1, RPS6KA5, SPC25, TPD52, SHPRH, NDUFA9, REXO1L1P, ICE2, CLN5, ARL10,
CDK12, DBT, TBC1D31, RTKN2, TMEM209, GALNT17, STK3, SFT2D2, DNTTIP2, PPARGC1B, MTF2, LRRC37BP1, EXPH5, ODF2L, ZNF480, ESCO2, ZNF37A, XRCC2, MTO1, ZNF639, ZNF562, DHX36, MTAP, NOPCHAP1, PPIP5K2,
SLITRK5, PIGP, FRK, ZNF891, MIPOL1, ASB3, CSPP1, GGCX, PIAS2, RPAP2, TMEM192, NSUN4, TBC1D32, RUFY2, TBC1D8B, ATXN3, UBE2V2, SULT1B1, ANKRD20A3P, INTU, MMS22L, SLC15A1, CEP78, CHORDC1, LCLAT1,
LRRC37B, GK5, IPO9, COA7, FAAP24, MPLKIP, KPNA5, SUSD2, EIF4E, REL, TMEM212, CCDC125, PAX6, HOOK3, STAU2, LSM8, ZBTB10, ZNHIT6, CSPG4P12, THAP6, RPL7, P2RX5-TAX1BP3, NDUFAF5, MRE11, TGS1,
LYRM7, CCP110, RSBN1L, FAM149B1, CCDC144A, PTCD2, ATAD2, SLC35E3, FRA10AC1, FNTA, ZNF519, CEP152, CNKSR3, ZNF493, ZNF445, FSIP2, HLA-DQA1, RP11-504P24.3, MCPH1, ZNF566, METTL2B, SRD5A1, MCM8, MYLK3, FTO,
PAPOLG, CHCHD7, MKRN4P, ARHGEF39, ZNF383, DFFA, SNAPC3, ANGEL2, RAD51D, ARHGAP15, SKA1, PGBD2, TPM3P9, RAD1, WDR76, MAL2, PUS7L, AC008565.1, PIGH, NSRP1, CNTLN, ASTN2, ADAM32, TUBGCP4, TEX9,
TMEM45A, ZNF829, DNAJC21, ARHGAP11B, ATAD5, ANKRD36BP2, ZNF571, LINC02210, CEP135, NPAT, LRCH3, CRYBB2P1, VCPIP1, ZNF430, SLC16A10, ATXN2, TPTE2P2, SMC4, ZNF549, TMEM106B, AGO3, CYP27C1, BRD7, NKAPD1, RP11-111M22.2,
CTDSPL2, EYS, DNAAF4, DDHD1, RAB2A, CCDC122, ZNF667, ENDOU, PCDHA4, YTHDF3, ALG11, TCEANC2, CHST6, TYW3, ZNF844, KMO, NUDCD2, LRRC57, BLOC1S6, CCDC66, WDPCP, ZNF766, TMEM65, AC109486.1, DSCC1,
MTRFR, RSPO2, TOGARAM2, ZNF471, ZNF285, MEIOC, RP11-551L14.4, GTPBP10, ARMC1, TIGD1, RSPRY1, KLRD1, C5orf22, CA5A, SMAD2, GINS3, RP11-226E21.4, POLK, ORC4, TTLL7, DNAI4, TYW5, RP11-455G16.1, DNAL1, CCDC171,
HTN1, KIAA1143, CCDC169, TMC2, MORC4, SMIM8, SRGAP1, DBR1, RP11-307A17.2, DMAC2L, GSTO2, CYB5R5, RP11-536C10.26, ASCC1, CMSS1, CYSLTR1, RPP14, CDC73, TP53INP2, CHST12, RP11-44F14.1, SLFN12L, RAB29, DERL1, CYP3A5,
FGF13, CYB5R4, INTS6, CENATAC, ZFP64, MRPL13, AEBP2, CEP57L1, FAM241A, NDRG3, SCLY, ATP10B, CFAP69, APOOL, L2HGDH, ZSCAN30, SLC35A3, ZNF396, PDP2, SCAI, MCMDC2, ATP9B, SOWAHD, AC103563.3, DNAJC2,
AL023806.1, DRC9, STK33, LRTM3, MED17, ZNF883, IRAK1BP1, ARL17A, COPS5, UNC80, RP11-313J2.1, SPATA6L, SIRT5, XYLB, FOXG1, AP002962.1, DZIP3, CCDC30, RP11-617J18.1, TCHHL1, BMP3, FOXD4L5, CACNB4, DYNAP, C17orf75
